abnormal professional antigen presenting cell physiology
Mus musculus, Mouse Genome Informatics, Mammalian Phenotype annotations of single-gene genotypes

any functional anomaly of a cell capable of processing and presenting lipid and protein antigens to T cells in order to initiate an immune response

Identifier: MP:0002452
Synonyms: antigen presenting cell dysfunction
Parent terms: is a abnormal immune cell physiology; is a abnormal adaptive immunity; is a abnormal cell-mediated immunity
Child terms with annotated genes: abnormal dendritic cell physiology (161); abnormal macrophage physiology (440); abnormal B cell physiology (609)
Further genes annotated only to more specific terms: 975

Genes whose perturbation gives this phenotype (16):
- Ptx3 (pentraxin related gene): Ptx3<tm1Mant>/Ptx3<tm1Mant> PMID:12432394
- Cd74 (CD74 antigen (invariant polypeptide of major histocompatibility complex, class II antigen-associated)): Cd74<tm1Liz>/Cd74<tm1Liz> PMID:11290790
- 1700016L21Rik (RIKEN cDNA 1700016L21 gene): 1700016L21Rik<Tg(Itgax-HBEGF/EGFP)57Lan>/0 PMID:17911589
- Cd200r1 (CD200 receptor 1): Cd200r1<tm1.1Rmgo>/Cd200r1<tm1.1Rmgo> PMID:17667818
- Crh (corticotropin releasing hormone): Crh<tm1Maj>/Crh<tm1Maj> PMID:15843539
- Ctss (cathepsin S): Ctss<tm1Hap>/Ctss<tm1Hap> PMID:15661938
- Npy1r (neuropeptide Y receptor Y1): Npy1r<tm1.1Wpg>/Npy1r<tm1.1Wpg> PMID:16330815
- Cmklr1 (chemerin chemokine-like receptor 1): Cmklr1<tm1Dgen>/Cmklr1<tm1Dgen> PMID:19841182
- Tigit (T cell immunoreceptor with Ig and ITIM domains): Tigit<tm1Sdl>/Tigit<tm1Sdl> PMID:21199897
- Ifi30 (interferon gamma inducible protein 30): Ifi30<tm1Cres>/Ifi30<tm1Cres> PMID:11701933
- Muc5b (mucin 5, subtype B, tracheobronchial): Muc5b<tm1.2Evns>/Muc5b<tm1.2Evns> PMID:24317696
- Nfkb1 (nuclear factor of kappa light polypeptide gene enhancer in B cells 1, p105): Nfkb1<tm1Bal>/Nfkb1<tm1Bal> PMID:14568969
- Rel (Rel proto-oncogene, NFKB subunit): Rel<tm1Hcl>/Rel<tm1Hcl> PMID:14568969
- Bcl6 (B cell leukemia/lymphoma 6): Bcl6<tm1.1Meln>/Bcl6<tm1.1Meln> PMID:23455674
- Irak3 (interleukin-1 receptor-associated kinase 3): Irak3<tm1Flv>/Irak3<tm1Flv> PMID:24696448
- H2-DMa (histocompatibility 2, class II, locus DMa): H2-DMa<tm1Doi>/H2-DMa<tm1Doi> PMID:8598040; H2-DMa<tm1Lkrl>/H2-DMa<tm1Lkrl> PMID:8638109; H2-DMa<tm1Liz>/H2-DMa<tm1Liz> PMID:11290790; 1 more
